microRNA set: negative regulation of cellular respiration (GO:1901856)
Species: Homo sapiens
Database: miEAA, GO Annotations indirect mature

microRNAs (19):
hsa-miR-615-3p, hsa-miR-149-5p, hsa-miR-92a-3p, hsa-miR-769-3p, hsa-miR-25-3p, hsa-miR-1180-3p, hsa-miR-331-3p, hsa-miR-342-3p, hsa-miR-197-3p, hsa-miR-17-5p, hsa-miR-193b-3p, hsa-miR-16-5p, hsa-miR-361-3p, hsa-miR-186-5p, hsa-miR-196a-5p, hsa-miR-222-3p, hsa-miR-26a-5p, hsa-miR-324-5p, hsa-miR-424-5p
